Organism: Drosophila melanogaster
Source: Alliance of Genome Resources disease annotations
Evidence codes: IEA electronic annotation

Associated genes (1):
- Gnpnat (Glucosamine-phosphate N-acetyltransferase): implicated via orthology, IEA based on GNA1 (Sce)

Further genes annotated to more specific terms (1):
S2P

Disease: keratosis follicularis spinulosa decalvans
A keratosis pilaris atrophicans that is characterized by scarring alopecia of the scalp, eyebrows, and axillae, sometimes associated with photophobia and keratoderma.
Identifier: DOID:0080753
Parent terms: is a keratosis pilaris atrophicans; is a keratosis follicularis
Child terms with annotated genes: X-linked keratosis follicularis spinulosa decalvans (1)
